Gene set: GOBP_RIBOSOMAL_SMALL_SUBUNIT_BIOGENESIS
Species: Homo sapiens
Database: MSigDB 2026.2.Hs, GO biological process
Description: ribosomal small subunit biogenesis
Exact source: GO:0042274

Members (111):
- AK6 (adenylate kinase 6)
- PNO1 (partner of NOB1 homolog)
- RPS3A (ribosomal protein S3A)
- UTP15 (UTP15 small subunit processome component)
- RRP36 (ribosomal RNA processing 36)
- PWP2 (PWP2 small subunit processome component)
- RPS27 (ribosomal protein S27)
- RPS27A (ribosomal protein S27a)
- NOP14 (NOP14 nucleolar protein)
- UTP14A (UTP14A small subunit processome component)
- TRMT112 (tRNA methyltransferase activator subunit 11-2)
- XRCC5 (X-ray repair cross complementing 5)
- FAU (FAU ubiquitin like and ribosomal protein S30 fusion)
- SLX9 (SLX9 ribosome biogenesis factor)
- MPHOSPH10 (M-phase phosphoprotein 10)
- RPS9 (ribosomal protein S9)
- SRFBP1 (serum response factor binding protein 1)
- WDR75 (WD repeat domain 75)
- EXOSC10 (exosome component 10)
- NOP56 (NOP56 ribonucleoprotein)
- UTP25 (UTP25 small subunit processome component)
- IMP4 (IMP U3 small nucleolar ribonucleoprotein 4)
- RPS17 (ribosomal protein S17)
- RPS7 (ribosomal protein S7)
- SURF6 (surfeit 6)
- RPS19BP1 (ribosomal protein S19 binding protein 1)
- RPS15A (ribosomal protein S15a)
- METTL15 (methyltransferase 15, mitochondrial 12S rRNA N4-cytidine)
- UTP3 (UTP3 small subunit processome component)
- EMG1 (EMG1 N1-specific pseudouridine methyltransferase)
- RPS19 (ribosomal protein S19)
- RPS5 (ribosomal protein S5)
- NGDN (neuroguidin)
- NOM1 (nucleolar protein with MIF4G domain 1)
- IMP3 (IMP U3 small nucleolar ribonucleoprotein 3)
- RCC1L (RCC1 like)
- RPS6 (ribosomal protein S6)
- AATF (apoptosis antagonizing transcription factor)
- NOL7 (nucleolar protein 7)
- RPSA2 (ribosomal protein SA 2)
- NOP58 (NOP58 ribonucleoprotein)
- DNTTIP2 (deoxynucleotidyltransferase terminal interacting protein 2)
- DHX37 (DEAH-box helicase 37)
- NOL11 (nucleolar protein 11)
- ERAL1 (Era like 12S mitochondrial rRNA chaperone 1)
- FSAF1 (40S small subunit processome assembly factor 1)
- RPS11 (ribosomal protein S11)
- DIMT1 (DIM1 rRNA methyltransferase and ribosome maturation factor)
- HEATR1 (HEAT repeat containing 1)
- RPP40 (ribonuclease P/MRP subunit p40)
- NOP9 (NOP9 nucleolar protein)
- BMS1 (BMS1 ribosome biogenesis factor)
- NOC4L (nucleolar complex associated 4 homolog)
- DDX52 (DExD-box helicase 52)
- UTP11 (UTP11 small subunit processome component)
- DCAF13 (DDB1 and CUL4 associated factor 13)
- UTP20 (UTP20 small subunit processome component)
- UTP23 (UTP23 small subunit processome component)
- RPS25 (ribosomal protein S25)
- RIOK2 (RIO kinase 2)
- NPM1 (nucleophosmin 1)
- RPS13 (ribosomal protein S13)
- RBFA (ribosome binding factor A)
- WDR43 (WD repeat domain 43)
- RPS12 (ribosomal protein S12)
- RPS16 (ribosomal protein S16)
- TSR2 (TSR2 ribosome maturation factor)
- POP1 (POP1 ribonuclease P/MRP subunit)
- METTL17 (methyltransferase like 17)
- NOB1 (NIN1 (RPN12) binding protein 1 homolog)
- FBL (fibrillarin rRNA 2'-O-methyltransferase)
- NOL10 (nucleolar protein 10)
- RRS1 (regulator of ribosome synthesis 1)
- NAT10 (N-acetyltransferase 10)
- TBL3 (transducin beta like 3)
- RPSA (ribosomal protein SA)
- RIOK3 (RIO kinase 3)
- KRI1 (KRI1 homolog)
- TSR1 (TSR1 ribosome maturation factor)
- PDCD2 (programmed cell death 2)
- RPS4X (ribosomal protein S4 X-linked)
- WDR36 (WD repeat domain 36)
- NOL6 (nucleolar protein 6)
- LSM6 (LSM6 homolog, U6 small nuclear RNA and mRNA degradation associated)
- PDCD11 (programmed cell death 11)
- RPS21 (ribosomal protein S21)
- UTP6 (UTP6 small subunit processome component)
- SNU13 (small nuclear ribonucleoprotein 13)
- RPS15 (ribosomal protein S15)
- RPS23 (ribosomal protein S23)
- WDR46 (WD repeat domain 46)
- RRP7A (ribosomal RNA processing 7 homolog A)
- RRP9 (ribosomal RNA processing 9, U3 small nucleolar RNA binding protein)
- WDR3 (WD repeat domain 3)
- KRR1 (KRR1 small subunit processome component)
- RIOK1 (RIO kinase 1)
- ABT1 (activator of basal transcription 1)
- RPS14 (ribosomal protein S14)
- PRKDC (protein kinase, DNA-activated, catalytic subunit)
- UTP4 (UTP4 small subunit processome component)
- LTV1 (LTV1 ribosome biogenesis factor)
- FCF1 (FCF1 rRNA-processing protein)
- UTP18 (UTP18 small subunit processome component)
- RPS8 (ribosomal protein S8)
- RCL1 (RNA terminal phosphate cyclase like 1)
- TFB1M (transcription factor B1, mitochondrial)
- RPS24 (ribosomal protein S24)
- MCAT (malonyl-CoA-acyl carrier protein transacylase)
- RPS28 (ribosomal protein S28)
- RRP7BP (ribosomal RNA processing 7 homolog B, pseudogene)
- NOA1 (nitric oxide associated 1)
